GO term: cytoophidium
Species: Canis lupus familiaris
Database: Gene Ontology annotations
Description: A filamentous, membrane-less subcellular structure composed primarily of polymerized metabolic enzymes, most notably cytidine triphosphate synthase (CTPS). Cytoophidia are evolutionarily conserved structures found across archaea, bacteria, and eukaryotes.
Identifier: GO:0097268
Parent terms: is a supramolecular fiber
Aspect: cellular component
Evidence codes: IBA biological aspect of ancestor; IEA electronic annotation

Genes annotated directly (2):
- CTPS1 (CTP synthase 1): is active in, IBA | located in, IEA
- CTPS2 (CTP synthase 2): is active in, IBA | located in, IEA
